# GNF2 LCAT

Organism: Homo sapiens
Source: Enrichr library MSigDB Computational
Set type: cancer gene neighbourhoods and modules found by mining expression data
Resource: http://www.broadinstitute.org/gsea/msigdb/collections.jsp

Genes (124):
- DCXR (dicarbonyl and L-xylulose reductase)
- TFR2 (transferrin receptor 2)
- SARDH (sarcosine dehydrogenase)
- ITIH1 (inter-alpha-trypsin inhibitor heavy chain 1)
- HPD (4-hydroxyphenylpyruvate dioxygenase)
- RBP4 (retinol binding protein 4)
- SLC22A1 (solute carrier family 22 member 1)
- GSTZ1 (glutathione S-transferase zeta 1)
- CYP4F2 (cytochrome P450 family 4 subfamily F member 2)
- HPN (hepsin)
- GSTM1 (glutathione S-transferase mu 1)
- C8A (complement C8 alpha chain)
- APOC2 (apolipoprotein C2)
- C4BPB (complement component 4 binding protein beta)
- CIDEB (cell death inducing DFFA like effector b)
- GSTM2 (glutathione S-transferase mu 2)
- HMGCS2 (3-hydroxy-3-methylglutaryl-CoA synthase 2)
- F10 (coagulation factor X)
- ECHS1 (enoyl-CoA hydratase, short chain 1)
- ABCC6 (ATP binding cassette subfamily C member 6)
- CDHR5 (cadherin related family member 5)
- APOC3 (apolipoprotein C3)
- SERPINC1 (serpin family C member 1)
- FAH (fumarylacetoacetate hydrolase)
- CES1 (carboxylesterase 1)
- UPB1 (beta-ureidopropionase 1)
- APOA1 (apolipoprotein A1)
- CYP2E1 (cytochrome P450 family 2 subfamily E member 1)
- SLC27A5 (solute carrier family 27 member 5)
- PIPOX (pipecolic acid and sarcosine oxidase)
- CFB (complement factor B)
- AGXT (alanine--glyoxylate aminotransferase)
- ANG (angiogenin)
- FETUB (fetuin B)
- SERPINA4 (serpin family A member 4)
- SERPINF2 (serpin family F member 2)
- GJB1 (gap junction protein beta 1)
- GNMT (glycine N-methyltransferase)
- APOC1 (apolipoprotein C1)
- AKR7A3 (aldo-keto reductase family 7 member A3)
- SERPIND1 (serpin family D member 1)
- LCAT (lecithin-cholesterol acyltransferase)
- CYP2C9 (cytochrome P450 family 2 subfamily C member 9)
- TAT (tyrosine aminotransferase)
- IGFALS (insulin like growth factor binding protein acid labile subunit)
- GAMT (guanidinoacetate N-methyltransferase)
- HAAO (3-hydroxyanthranilate 3,4-dioxygenase)
- CYP27A1 (cytochrome P450 family 27 subfamily A member 1)
- TM4SF5 (transmembrane 4 L six family member 5)
- ACOX2 (acyl-CoA oxidase 2)
- ADH1C (alcohol dehydrogenase 1C (class I), gamma polypeptide)
- ZG16 (zymogen granule protein 16)
- APOA2 (apolipoprotein A2)
- RDH16 (retinol dehydrogenase 16)
- ASGR2 (asialoglycoprotein receptor 2)
- ADH6 (alcohol dehydrogenase 6 (class V))
- HGFAC (HGF activator)
- HP (haptoglobin)
- PEMT (phosphatidylethanolamine N-methyltransferase)
- KHK (ketohexokinase)
- TMEM176A (transmembrane protein 176A)
- APOC4 (apolipoprotein C4)
- C3 (complement C3)
- ZGPAT (zinc finger CCCH-type and G-patch domain containing)
- TST (thiosulfate sulfurtransferase)
- C6 (complement C6)
- APOF (apolipoprotein F)
- SPP2 (secreted phosphoprotein 2)
- PON1 (paraoxonase 1)
- C8G (complement C8 gamma chain)
- HPX (hemopexin)
- PKLR (pyruvate kinase L/R)
- VTN (vitronectin)
- HMGCL (3-hydroxy-3-methylglutaryl-CoA lyase)
- CYP2D6 (cytochrome P450 family 2 subfamily D member 6 (gene/pseudogene))
- ALDH1L1 (aldehyde dehydrogenase 1 family member L1)
- ATF5 (activating transcription factor 5)
- CYP4F12 (cytochrome P450 family 4 subfamily F member 12)
- NNMT (nicotinamide N-methyltransferase)
- HRG (histidine rich glycoprotein)
- TKFC (triokinase and FMN cyclase)
- PCK1 (phosphoenolpyruvate carboxykinase 1)
- TMPRSS6 (transmembrane serine protease 6)
- SLC10A1 (solute carrier family 10 member 1)
- PON3 (paraoxonase 3)
- FTCD (formimidoyltransferase cyclodeaminase)
- ORM2 (orosomucoid 2)
- TMEM176B (transmembrane protein 176B)
- PXMP2 (peroxisomal membrane protein 2)
- F12 (coagulation factor XII)
- SLC38A3 (solute carrier family 38 member 3)
- ORM1 (orosomucoid 1)
- CYP4F11 (cytochrome P450 family 4 subfamily F member 11)
- ITIH4 (inter-alpha-trypsin inhibitor heavy chain 4)
- CES2 (carboxylesterase 2)
- HSD17B6 (hydroxysteroid 17-beta dehydrogenase 6)
- PROC (protein C, inactivator of coagulation factors Va and VIIIa)
- SERPING1 (serpin family G member 1)
- APCS (amyloid P component, serum)
- AHSG (alpha 2-HS glycoprotein)
- CYP4A11 (cytochrome P450 family 4 subfamily A member 11)
- SDS (serine dehydratase)
- ITIH3 (inter-alpha-trypsin inhibitor heavy chain 3)
- ASL (argininosuccinate lyase)
- CYP2A6 (cytochrome P450 family 2 subfamily A member 6)
- SAA4 (serum amyloid A4, constitutive)
- HPR (haptoglobin-related protein)
- AMBP (alpha-1-microglobulin/bikunin precursor)
- CYP2B6 (cytochrome P450 family 2 subfamily B member 6)
- HABP2 (hyaluronan binding protein 2)
- CPN2 (carboxypeptidase N subunit 2)
- CYP2C8 (cytochrome P450 family 2 subfamily C member 8)
- MASP2 (MBL associated serine protease 2)
- CEBPA (CCAAT enhancer binding protein alpha)
- ANGPTL8 (angiopoietin like 8)
- MAT1A (methionine adenosyltransferase 1A)
- C4BPA (complement component 4 binding protein alpha)
- CYP1A2 (cytochrome P450 family 1 subfamily A member 2)
- SLC22A7 (solute carrier family 22 member 7)
- ALDH4A1 (aldehyde dehydrogenase 4 family member A1)
- SLC25A10 (solute carrier family 25 member 10)
- HAMP (hepcidin antimicrobial peptide)
- F2 (coagulation factor II, thrombin)
- RARRES2 (retinoic acid receptor responder 2)
